Set: 17069663-Table5
Species: Homo sapiens
Database: Harmonizome dataset GeneSigDB Published Gene Signatures
Study: PMID:17069663
Link: http://genesigdb.org/genesigdb/signaturedetail.jsp?signatureId=17069663-Table5
Set type: PubMedID
Association: gene-PubMedID associations by PubMedID of publication reporting gene signature
Measurement: association by data aggregation

Genes (55):
- ALDH3A2 (aldehyde dehydrogenase 3 family member A2)
- EMP2 (epithelial membrane protein 2)
- TDG (thymine DNA glycosylase)
- BCL2 (BCL2 apoptosis regulator)
- ERBB2 (erb-b2 receptor tyrosine kinase 2)
- BTD (biotinidase)
- PIGT (phosphatidylinositol glycan anchor biosynthesis class T)
- MYB (MYB proto-oncogene, transcription factor)
- GIMAP4 (GTPase, IMAP family member 4)
- KPNA2 (karyopherin subunit alpha 2)
- PLAT (plasminogen activator, tissue type)
- STMN1 (stathmin 1)
- SELL (selectin L)
- FCGBP (Fc gamma binding protein)
- WASL (WASP like actin nucleation promoting factor)
- PSMA7 (proteasome 20S subunit alpha 7)
- BCL2L2 (BCL2 like 2)
- EPC1 (enhancer of polycomb 1)
- GIMAP5 (GTPase, IMAP family member 5)
- CHN1 (chimerin 1)
- LTB (lymphotoxin beta)
- TNFAIP3 (TNF alpha induced protein 3)
- EML2 (EMAP like 2)
- ASTN2 (astrotactin 2)
- PIK3R1 (phosphoinositide-3-kinase regulatory subunit 1)
- TRIB2 (tribbles pseudokinase 2)
- THOC1 (THO complex subunit 1)
- SNRPB2 (small nuclear ribonucleoprotein polypeptide B2)
- PLEKHG1 (pleckstrin homology and RhoGEF domain containing G1)
- EZH2 (enhancer of zeste 2 polycomb repressive complex 2 subunit)
- TMC4 (transmembrane channel like 4)
- BCAT2 (branched chain amino acid transaminase 2)
- IDH2 (isocitrate dehydrogenase (NADP(+)) 2)
- SAA1 (serum amyloid A1)
- AKR7A2 (aldo-keto reductase family 7 member A2)
- ESR1 (estrogen receptor 1)
- TGOLN2 (trans-golgi network protein 2)
- RET (ret proto-oncogene)
- C4A (complement C4A (Chido/Rodgers blood group))
- METAP2 (methionyl aminopeptidase 2)
- CELSR2 (cadherin EGF LAG seven-pass G-type receptor 2)
- DUSP22 (dual specificity phosphatase 22)
- ZNF451 (zinc finger protein 451)
- GMFG (glia maturation factor gamma)
- DLEU1 (deleted in lymphocytic leukemia 1)
- RBMS1 (RNA binding motif single stranded interacting protein 1)
- MAL (mal, T cell differentiation protein (MAL blood group))
- CCL19 (C-C motif chemokine ligand 19)
- XBP1 (X-box binding protein 1)
- CASP10 (caspase 10)
- GRB7 (growth factor receptor bound protein 7)
- MYO1B (myosin IB)
- PLAC8 (placenta associated 8)
- JUNB (JunB proto-oncogene, AP-1 transcription factor subunit)
- PTTG1 (PTTG1 regulator of sister chromatid separation, securin)
